Compound: PD120261
Species: Homo sapiens
Database: Probes & Drugs

Targets (7):
- GLA (galactosidase alpha): biochemical pActivity 4.5
- IMPA1 (inositol monophosphatase 1): biochemical pActivity 4.95
- GAA (alpha glucosidase): biochemical pActivity 4.6
- MAPT (microtubule associated protein tau): biochemical pActivity 4.65
- HPGD (15-hydroxyprostaglandin dehydrogenase): biochemical pActivity 4.6
- KDM4E (lysine demethylase 4E): biochemical pActivity 4.6
- ALDH1A1 (aldehyde dehydrogenase 1 family member A1): biochemical pActivity 4.55
